Organism: Homo sapiens
Source: Harmonizome dataset HPO Gene-Disease Associations
Set type: phenotype
Association: gene-phenotype associations by mapping disease genes to disease phenotypes
Measurement: association by data aggregation

Genes (14):
ACOX1, ALG3, BEST1, GUCY2D, IDH3B, LARGE1, LRAT, MCOLN1, POMGNT1, PPT1, RGR, RHO, RPE65, SAG

Gene set: decreased electroretinogram (erg) amplitude
Descreased amplitude of eletrical response upon electroretinography. (Human Phenotype Ontology, HP_0000654)
Link: http://compbio.charite.de/hpoweb/showterm?id=HP:0000654
